Organism: Homo sapiens
Source: DisGeNET, all sources
Class: Disease or Syndrome

Score 0.3 or more (2):
GNAQ, RASA1

Score below 0.1, mostly text-mined (23):
FN1, LIFR, ALDH18A1, PNPLA6, ACHE, CYP1B1, CYP2B6, EDN1, HIF1A, KDR, MEF2C, NF1, PIK3CA, PIK3CB, PIK3CD, PIK3CG, PTPRC, TEK, TSC1, TSC2, VEGFA, SNAP29, POSTN

Disease: Sturge-Weber Syndrome
UMLS: C0038505
